oblique facial clefting 1
Drosophila melanogaster, Alliance of Genome Resources disease annotations

An orofacial cleft characterized by a congenital unilateral or bilateral oculo-facial defect beginning at the upper lip lateral to the Cupid's bow, then running lateral to the nasal wing, ending at the the lower eyelid lateral to the inferior punctum that has material basis in heterozygous mutation in the SPECC1L gene on chromosome 22q11.23.

Identifier: DOID:0111706
Synonyms: OBLFC1; oblique facial clefts; Oculomaxillofacial Dysostosis; oculomaxillofacial dysplasia with oblique facial clefts; Richieri Costa Gorlin syndrome; Tessier number 4 facial cleft
Parent terms: is a orofacial cleft; is a autosomal dominant disease; is a Crouzon syndrome; is a Maxillofacial Abnormalities; is a Eye Abnormalities
Evidence codes: IEA electronic annotation

Associated genes (1):
- spdi (split discs): implicated via orthology, IEA based on SPECC1L (Hsa)
